Organism: Homo sapiens
Source: Enrichr library ProteomicsDB 2020
Set type: proteins with high abundance in a cell line or tissue by mass spectrometry
Resource: https://www.proteomicsdb.org/

Genes (376):
POLI, ZMPSTE24, NDUFV2, RRM2, NDUFB10, PNPLA8, DNPEP, CDK13, PIK3R6, ZDHHC5, HERC5, AHDC1, MRPL45, LYSMD2, IRF3, HDGFL3, TOMM34, HAUS1, IGHV3-20, NDUFB6, SWAP70, AP1G1, BARD1, CSPP1, MRPL34,
PQBP1, DPP3, UBXN1, IL4I1, TRPC1, ALDH16A1, SNX2, TAP1, HS2ST1, TRA2A, PDE7A, CMTM6, RABL3, PPP2CB, SENP6, NCF1C, CBFA2T2, PSMD4, RAB35, DDX3X, CCDC167, IDH3G, SHROOM3, AHSA1, CADM3,
FHIP2A, LAGE3, CLEC16A, EPS15, EHD4, BST2, ZNF788P, FCGR2B, GTF2A2, USP40, RBMX2, EVI5, PCM1, ZMAT2, SEMA4D, TRIM22, BCOR, LYST, CD81, SEC11C, STARD13, C12orf57, TNRC18, RNF181, SH3BGRL,
ZNF668, CTSZ, SPOUT1, ZFAND1, TTC21B, CASZ1, SCPEP1, CHMP4A, AGPAT5, TNFSF9, CIP2A, ATXN2L, PLXNA2, THRAP3, LSM12, EPC1, FAM124A, RABGEF1, EIF1AY, MAD2L1, CRELD2, FAAP100, ME2, TMEM167A, ACYP2,
SLAMF1, NIT2, CWC15, AURKAIP1, CHGB, ABCF3, HDLBP, OXA1L, UBE2J1, PMVK, CCDC50, SEPTIN1, CSTF2, CHMP5, SRR, BTBD16, PHF12, ZBTB2, RAB8B, CAMK1D, SNX6, SMC4, SOS1, CNTRL, SRRM1,
SCAMP4, ADSS2, MRPL53, LMTK2, MESD, TIA1, PITPNB, MLH1, ACOT9, MANSC1, SMYD5, ARL8B, ADAT1, RHBDD2, YIPF4, LRSAM1, SPCS2, LILRB1, PSMB9, AKR1A1, CHM, GNG5, SNX14, ZRANB2, SNRPB2,
THYN1, SH3GLB1, TRAPPC10, MRPL30, RBM10, DDX24, FIS1, TRAPPC3, ZPR1, SPN, TFAM, EIF2A, DNAH17, ITGB8, AARSD1, CELF2, UQCRQ, SNF8, MRPS28, LGALS9, GMPPA, RRAS2, RRP15, NECAP2, BLNK,
NSFL1C, LATS1, ZFHX3, ABI3, GATM, PRPF38B, RUNX3, RALY, H2BC26, TANK, ARAF, TBCB, PSMA3, COPB2, SNRPA, SNAPIN, NSUN2, SIK2, TRIM21, RAB5B, STAP1, FCHO1, VPS25, CTTNBP2NL, ZC3H6,
HGF, GTF2IRD1, ETV2, COX4I1, SPCS3, CD74, CHMP3, GHDC, SAMD9, YTHDF1, SLC1A3, KIAA1143, VBP1, BAX, ALG5, POLD1, MBD1, E2F4, SEC24A, FUCA2, MRRF, UBTF, BBC3, TPCN1, DDX19A,
TSFM, STRBP, PGGT1B, CD53, UBE2Q1, IGKV1-6, SREBF2, ARHGAP17, TFG, DHRS4, IDI1, NUDCD2, RBX1, EIF3J, FBXO11, MRPL10, EIF3D, MRPL1, NDEL1, IFIT1, TRNT1, PDCD4, TACO1, NRF1, COX7A2,
ZNF438, RARS1, PSMB7, HMGCL, KDM6A, GSK3B, REST, MIX23, TGOLN2, WAS, PRMT5, ARMC1, AARS2, PCBD2, C17orf75, DNAJC8, DLST, LITAF, VRK2, THOP1, WBP11, SUPT16H, GRAP, NUP85, ARL6IP6,
RGL2, REXO4, PRPF31, PLEKHD1, APBB1IP, SNRNP200, TCL1A, AGRN, TSLIG1, GPN1, TMED8, C7orf25, PDAP1, SSNA1, NMT1, SAR1A, GLTP, TRIAP1, TNRC6C, PHF21A, SLC1A1, DNASE2, PPP1R10, BAG2, IRF2,
WDR82, PSMD9, CORO7, PEF1, ARHGAP39, DAD1, SF3B4, FCER1G, TOP1, HLA-DRB4, SELPLG, SERPINB10, FCRLA, MAT2B, SLC29A1, SP110, GADD45GIP1, UBL5, NDUFA8, HNRNPUL2, MRPL19, ATF1, UBA2, ATP6V0D1, AAGAB,
MRPL49, KYAT3, SAMD1, SRSF9, TRERF1, CAMKK2, SPTLC1, CD80, MRPL50, RBM14, SERF2, IFI35, LARP6, RPIA, SRP9, IGBP1, CPSF6, NDUFC2, PACSIN2, DPY30, URI1, FOXK1, ITGB7, TOMM40, NADSYN1,
RANGRF, PRADC1, WIPF1, GABPA, PDCD2L, AIFM1, BRF1, ADNP, UBA6, VKORC1L1, IKBKG, CD47, ZC3H4, ZC3H18, CAMK2D, MRPS12, MTHFD2, PAM16, COX6B1, UBE2V2, CTSH, DCTN2, RALA, TBX3, NDUFB7,
MAP4

Gene list: Lymphoblastoid BTO:0000773 X126.126 HM20.GM12878
